Organism: Bos taurus
Source: Gene Ontology annotations
Aspect: molecular function
Evidence codes: IBA biological aspect of ancestor; IEA electronic annotation; ISS sequence or structural similarity

Genes annotated directly (4):
- MED1 (mediator complex subunit 1): enables, IBA; IEA
- RXRA (retinoid X receptor alpha): enables, IEA
- SNW1 (SNW domain containing 1): enables, ISS; IEA
- TAF7 (TATA-box binding protein associated factor 7): enables, IEA

GO term: nuclear vitamin D receptor binding
Binding to a nuclear vitamin D receptor, a nuclear receptor that mediates the action of vitamin D by binding DNA and controlling the transcription of hormone-sensitive genes.
Identifier: GO:0042809
Synonyms: VDR binding
Parent terms: is a nuclear receptor binding
